# delta24(24-1) sterol reductase activity (GO:0000246)

Organism: Mus musculus
Source: miEAA, GO Annotations indirect mature

microRNAs (5):
- mmu-miR-149-5p
- mmu-miR-17-5p
- mmu-miR-362-5p
- mmu-miR-758-3p
- mmu-miR-9-5p
